Organism: Rattus norvegicus
Source: miEAA, GO Annotations indirect mature

microRNAs (1):
rno-miR-30e-5p

microRNA set: potassium channel regulator activity (GO:0015459)
